Organism: Homo sapiens
Source: DoRothEA, low-confidence levels D and E
Confidence scale: A (highest, curated) to E (lowest, predicted from motifs or co-expression)

Confidence E, positive mode of regulation (155):
TTC28, ZNF471, PHC3, ZFP30, SMURF2, KIDINS220, MLH3, ZDBF2, ZFP28, SPRY2, MINDY2, ZNF615, PAPOLG, HACE1, SENP7, NSD3, GOPC, KANSL1L, TUT4, TMOD2, DGKE, ZNF160, NEK9, SNRNP48, ZNF182,
ATXN3, ANKRD42, ZNF426, GPBP1L1, ZNF546, LARS1, GPATCH2L, ZNF283, ZNF415, STXBP4, TTC21B, PHIP, NOL8, MOSMO, ZNF611, ZNF527, ZNF558, CSPP1, ZNF570, GARRE1, MCC, ADGRF5, ZNF417, CLMN, MINPP1,
ZNF621, ZNF665, ZNHIT6, AKAP11, BAZ2B, TOGARAM1, TUBE1, DOCK4, CCP110, ZSCAN30, CEP120, ICE2, ZNF264, RBMS2, ELP2, CDADC1, N4BP2L2, MON2, LATS1, GABPA, ZNF397, TAPT1, ZNF84, TTBK2, PPFIBP1,
SPATA6, TRIM56, NPAT, SETX, ZFX, ZNF791, CFAP91, ZNF677, CARD8, MAP3K7, ZNF225, DNAJC27, KMT2E, VPS13C, ZNF638, ZNF37A, TMEM67, ZDHHC17, ZNF510, TAF1, ZNF614, ZNF660, ADGRA3, ZNF28, ZNF280D,
ZNF320, MGA, TRAK2, DNAL1, SNX13, APPBP2, RUFY2, MLLT10, PTPN12, MLLT6, ZNF525, CCDC66, POLK, ZNF781, PRKCI, ZNF354C, ZNF470, DTWD1, CRBN, CEP290, GATAD1, U2SURP, METTL4, KRABD4, NFIB,
ZNF333, TMEM260, AGO3, MAP4K5, ZNF568, AP2B1, ALS2, ZNF780B, ZNF484, GPALPP1, STAT5B, LRCH3, DPY19L4, ATM, SMAD5, TRMT10B, AKAP10, ZNF549, NHLRC2, ZNF678, ZNF506, ZNF808, TASOR, NUMB, SRGAP2B,
ATF2, METTL14, CEP162, BLTP1, CASD1

Transcription factor: ZNF347 (zinc finger protein 347)
